Therapeutic Target Database, clinical trial target

Drugs by highest clinical status
Phase 2: P54 (modulator); CAT 1004 (inhibitor)

Function: NF-kappa-B is a homo- or heterodimeric complex formed by the Rel-like domain-containing proteins RELA/p65, RELB, NFKB1/p105, NFKB1/p50, REL and NFKB2/p52 and the heterodimeric p65-p50 complex appears to be most abundant one. The dimers bind at kappa-B sites in the DNA of their target genes and the individual dimers have distinct preferences for different kappa-B sites that they can bind with distinguishable affinity and specificity. Different dimer combinations act as transcriptional activators or repressors, respectively. NF-kappa-B is controlled by various mechanisms of post-translational modification and subcellular compartmentalization as well as by interactions with other cofactors or corepressors. NF-kappa-B complexes are held in the cytoplasm in an inactive state complexed with members of the NF-kappa-B inhibitor (I-kappa-B) family. In a conventional activation pathway, I-kappa-B is phosphorylated by I-kappa-B kinases (IKKs) in response to different activators, subsequently degraded thus liberating the active NF-kappa-B complex which translocates to the nucleus. NF-kappa-B heterodimeric p65-p50 and RelB-p50 complexes are transcriptional activators. The NF-kappa-B p50-p50 homodimer is a transcriptional repressor, but can act as a transcriptional activator when associated with BCL3. NFKB1 appears to have dual functions such as cytoplasmic retention of attached NF-kappa-B proteins by p105 and generation of p50 by a cotranslational processing. The proteasome-mediated process ensures the production of both p50 and p105 and preserves their independent function, although processing of NFKB1/p105 also appears to occur post-translationally. p50 binds to the kappa-B consensus sequence 5'-GGRNNYYCC-3', located in the enhancer region of genes involved in immune response and acute phase reactions. In a complex with MAP3K8, NFKB1/p105 represses MAP3K8-induced MAPK signaling; active MAP3K8 is released by proteasome-dependent degradation of NFKB1/p105. NF-kappa-B is a pleiotropic transcription factor present in almost all cell types and is the endpoint of a series of signal transduction events that are initiated by a vast array of stimuli related to many biological processes such as inflammation, immunity, differentiation, cell growth, tumorigenesis and apoptosis.
Synonyms: Nuclear factor of kappa light polypeptide gene enhancer in Bcells 1; Nuclear factor of kappa light polypeptide gene enhancer in B-cells 1; Nuclear factor NFkappaB p50 subunit; Nuclear factor NFkappaB p105 subunit; Nuclear factor NF-kappa-B p105 subunit; EBP1; EBP-1; DNAbinding factor KBF1
Gene: NFKB1
Target: DNA-binding factor KBF1 (p105)
